# regulation of G1/S transition of mitotic cell cycle

Organism: Caenorhabditis elegans
Source: Gene Ontology annotations
Aspect: biological process
Evidence codes: IBA biological aspect of ancestor; NAS non-traceable author statement

Any signaling pathway that modulates the activity of a cell cycle cyclin-dependent protein kinase to modulate the switch from G1 phase to S phase of the mitotic cell cycle.

Genes annotated directly (14):
- dpff-1 (Zinc finger protein dpff-1): involved in, NAS PMID:24421384
- ham-3 (SWI/SNF chromatin-remodeling accessory subunit 1): involved in, NAS PMID:23457234; NAS PMID:24421384
- let-526 (ARID domain-containing protein): involved in, NAS PMID:23457234
- pbrm-1 (Bromo domain-containing protein;HMG box domain-containing protein): involved in, NAS PMID:24421384
- phf-10 (PHD finger protein 10;PHD-type domain-containing protein): involved in, NAS PMID:23457234; NAS PMID:24421384
- psme-3 (Proteasome activator PA28 C-terminal domain-containing protein;Proteasome activator complex subunit 3): involved in, IBA
- snfc-5 (SWI/SNF Subunit INI1 DNA binding domain-containing protein): involved in, NAS PMID:23457234; NAS PMID:24421384
- swsn-1 (SANT domain-containing protein;SWI/SNF complex subunit SMARCC2;SWIRM-assoc_1 domain-containing protein): involved in, NAS PMID:23457234; NAS PMID:24421384
- swsn-2.2 (SWI/SNF chromatin-remodeling accessory subunit 2): involved in, NAS PMID:23457234; NAS PMID:24421384
- swsn-3 (HMG box domain-containing protein): involved in, NAS PMID:23457234; NAS PMID:24421384
- swsn-4 (SWI/SNF chromatin remodeling complex core catalytic subunit swsn-4): involved in, NAS PMID:23457234; NAS PMID:24421384
- swsn-6 (Actin-related protein 4): involved in, NAS PMID:23457234; NAS PMID:24421384
- swsn-7 (ARID domain-containing protein;SWI/SNF chromatin remodeling complex subunit swsn-7): involved in, NAS PMID:24421384
- swsn-9 (Bromo domain-containing protein): involved in, NAS PMID:23457234; NAS PMID:24421384

Complexes and other annotated entities (2):
- PBAF chromatin remodeling complex: involved in, NAS PMID:24421384
- BAF chromatin remodeling complex: involved in, NAS PMID:23457234

Further genes annotated to more specific terms (8):
nhr-67, cki-1, cdk-2, cdk-4, cye-1, lin-35, cyd-1, dpl-1

Identifier: GO:2000045
Parent terms: is a regulation of mitotic cell cycle phase transition; is a regulation of cell cycle G1/S phase transition
Regulates: regulates G1/S transition of mitotic cell cycle
Child terms with annotated genes: positive regulation of G1/S transition of mitotic cell cycle (4); negative regulation of G1/S transition of mitotic cell cycle (4)
